# TG(14:1(9Z)/18:3(9Z,12Z,15Z)/20:4(5Z,8Z,11Z,14Z))

Organism: Homo sapiens
Source: Harmonizome dataset HMDB Metabolites of Enzymes
Set type: metabolite
Association: protein-metabolite associations by manual literature curation
Measurement: association by literature curation

Genes (34):
DGAT2, CPT2, PNLIPRP2, MOGAT2, LIPE, APOA5, LIPA, MGLL, SLC27A1, PNPLA4, APOC3, PNLIPRP1, APOB, LIPF, DGAT1, APOA1, CEL, P4HB, CD36, PNLIP, CPT1A, APOA4, LIPG, CES1, APOE,
CETP, MOGAT1, CPT1B, PLB1, LPL, PNPLA3, MTTP, LIPC, MOGAT3

Link: http://www.hmdb.ca/metabolites/HMDB48265
